# CDKL4 (cyclin dependent kinase like 4)

Organism: Homo sapiens
Source: KEA3, mentha library
Content: binding partners from mentha

Interacting proteins (9):
CDKL1, DNMT1, FKBP5, HSP90AA1, HSP90AB1, MYO18A, POTEI, RHOU, ZNF703
